pantothenate biosynthetic process
Pseudomonas aeruginosa PAO1, Gene Ontology annotations

The chemical reactions and pathways resulting in the formation of pantothenate, the anion of pantothenic acid. It is a B complex vitamin that is a constituent of coenzyme A and is distributed ubiquitously in foods.

Identifier: GO:0015940
Synonyms: pantothenate anabolism; pantothenate biosynthesis; pantothenate formation; pantothenate synthesis; vitamin B5 biosynthesis; vitamin B5 biosynthetic process
Parent terms: is a pantothenate metabolic process; is a water-soluble vitamin biosynthetic process; is a modified amino acid biosynthetic process; is a monocarboxylic acid biosynthetic process
Aspect: biological process
Evidence codes: IBA biological aspect of ancestor; IEA electronic annotation

Genes annotated directly (6):
- PA1752 (2-dehydropantoate 2-reductase): involved in, IEA
- panB2: involved in, IEA; IBA
- panC (pantoate--beta-alanine ligase): involved in, IEA; IBA
- panE (2-dehydropantoate 2-reductase): involved in, IEA
- panD (aspartate alpha-decarboxylase): involved in, IBA; IEA
- PA1598 (3-methyl-2-oxobutanoate hydroxymethyltransferase): involved in, IEA; IBA
